Transcription factor: MXD3 (MAX dimerization protein 3)
Species: Homo sapiens
Database: ChEA3 tissue library, skin
Content: genes co-expressed with the factor in samples of this tissue

Co-expressed genes (300):
RPL36A-HNRNPH2, SSX5, RP11-8J23.1, EIF2S2P2, RPL36AP39, RP3-507I15.1, RP11-692M12.5, RP11-51L5.2, RPL13AP3, ANKRD19P, FAM110A, RP11-542C16.2, RPL12P19, RP11-96L14.7, BAIAP3, RPL23AP59, BRICD5, CTD-2192J16.22, DND1, CHRNE, PIPSL, HNRNPA3P4, MTND6P4, CATSPERH, P2RY11,
RPL12P10, CMTM7, OR2A25, RP11-364L4.1, RP11-277B15.1, AC079776.4, CAPN12, RPL10AP5, RPL10AP6, RP11-324J13.1, CCDC107, RP11-22C11.1, SMIM2, DGCR6, BEGAIN, EIF2S2P5, DDTL, MTND6P3, EIF2S2P4, RPL13P, MTND1P8, ARPC5L, RPS15AP1, RPL23AP17, GALT,
MT-ND6, RP4-583P15.15, RPL12P35, THAP12P9, SH2D7, B3GNT4, AC011933.2, SURF2, YBX1P2, RPS19P1, BOLA2, RPL5P22, MTCO2P12, RAD9A, NTF4, RPL14, MRPL20, PLD4, GP1BB, RP11-382N13.1, CHKB-CPT1B, RPL12P12, IFITM10, AC016739.2, LDLRAD2,
DLX4, MTND6P22, FOXH1, METTL21EP, ZNF3, HNRNPA3P6, SAA3P, TBC1D3I, AC004938.5, RPL23AP14, WASH6P, GS1-393G12.13, RPL23AP95, NDUFA1, CTC-479C5.12, MTND5P11, TREX2, KRT3, DEXI, EME2, NDUFS5, RPSAP1, QTGAL, MTCO1P2, TUBBP5,
RPL30P14, RPS15AP40, KRT12, ASCL2, RP4-570O12.2, RPSAP75, RP11-461G12.2, RPL36AP26, UQCRQ, RP11-574K11.31, RPSAP17, RP11-691N7.6, RP11-732A19.1, RP11-50D9.1, AC007192.4, SLCO1A2, AURKAIP1, TM7SF2, ATG10, CTD-2207O23.10, RPL12P2, SMDT1, PABPC3, POLD4, FSCN3,
C8orf82, ACAD9, KRT223P, MOGS, AC104076.2, CBARP, GDPD3, FAM25EP, MRPS16, RPL23AP38, NSUN5P2, ARG2, RPL12P1, RPL12P32, CEACAM7, LYPD2, COX5A, RP1-37E16.12, CTC-260F20.3, PSORS1C1, EIF5B, RP11-10G12.1, DLEC1, HMGN1P36, RRAGC,
RPS15AP25, KRT76, CCDC74BP1, RAB24, RP11-730A19.7, RP11-778J16.2, RP11-255I10.1, SNRPD1, P2RX5-TAX1BP3, NPBWR1, AC079922.2, CTD-2061E19.1, RP11-543P15.1, NKPD1, PMFBP1, RP11-435I10.4, MARCHF9, RP11-392P7.1, MRPL51, UBQLN2, NDUFS6, GBA1LP, IL18BP, NSUN5, GBA1,
IER2, SAC3D1, TSR3, RNASEH2C, THTPA, EIF3CL, OR4A19P, RP3-477M7.5, ZBTB7A, TMEM92, PTGDR2, ZNF428, LRRC75B, KLK8, RPS24, SNAP29, UBXN11, FAM43A, SUPT4H1, PSCA, RP11-350E12.6, CDK11B, HMGN1P37, PNKP, RPL17-C18orf32,
ARFRP1, MRPL52, DALRD3, SDCBP2, SP5, RNPEPL1, ATP5F1E, TCF25, BLOC1S4, AP000281.1, FBRSL1, FABP4, GCC1, HEBP2, ZSWIM4, FETUB, TEDC1, AC010468.1, PELI3, H2AJ, AC010153.3, FO538757.1, ESS2, TAF10, NOL3,
ABCF1, MAL, UPF3AP3, PDLIM4, RNF187, EMILIN3, PRMT2IP, MPI, C6orf136, RP11-45P15.2, SNRNP35, SCO2, DUS1L, MTATP6P2, BOLA2P3, CTU1, FTH1P8, AC104978.1, MBD3, UQCR10, RP11-315D16.2, EIF2S2, BICDL2, TREH, CLC,
SLC12A8, ENKD1, CIDEB, RPS10, YBX1P1, KLHL32, ATP5MG, MT1G, ZFPM1, HMGB1P42, POLR2L, LCE3D, FRG1BP, LRRC8E, DMRTA2, RPL36, RP11-466H18.1, LTO1, RAC1P3, CTB-25J19.1, SLIRP, RP11-296A18.5, ATP6AP1, MED26, SNRPG,
EIF5AL1, RNASEK-C17orf49, NFATC2IP, NOS3, DCTN2, HPCA, PLTP, DUSP23, INO80B-WBP1, PAXX, STAG3L2, TXNDC17, SIL1, SLC12A4, UBL5, NDUFA13, RPL12P13, RPL12P27, ESPN, ZNF598, ERCC2, MMP24OS, FAM177B, GMPPB, RIN1
